RNA destabilization
Gallus gallus, Gene Ontology annotations

Any process that decreases the stability of an RNA molecule, making it more vulnerable to degradative processes.

Identifier: GO:0050779
Parent terms: is a positive regulation of catabolic process; is a regulation of RNA stability; is a positive regulation of RNA metabolic process
Regulates: positively regulates RNA catabolic process
Child terms with annotated genes: mRNA destabilization (57)
Aspect: biological process
Evidence codes: IEA electronic annotation

Genes annotated directly (1):
- ZC3H18 (zinc finger CCCH-type containing 18): involved in, IEA

Further genes annotated to more specific terms (57):
AGO2, AGO3, ALKBH5, CNOT1, CNOT4, CNOT7, CNOT8, CNOT9, CPEB3, DCP1A, DCP1B, DCP2, DCPS, DHX36, DIS3L2, DND1, FTO, FXR1, GIGYF2, KHSRP, LSM1, METTL14, METTL16, MOV10, NANOS1,
NOCT, PABPN1L, PAN2, PAN3, PARN, PATL1, PATL2, PDE12, PIWIL1, PLEKHN1, PNLDC1, PNPT1, PUM1, RBM24, RC3H1, RC3H2, RIDA, SAMD4A, TARDBP, TRIM71, UPF1, YTHDF1, YTHDF2, YTHDF3, ZC3H12A,
ZC3H12B, ZC3H12C, ZC3H12D, ZCCHC11, ZCCHC6, ZFP36L1, ZFP36L2
